Organism: Homo sapiens
Source: Gene Ontology annotations
Aspect: biological process
Evidence codes: IEA electronic annotation

Genes annotated directly (1):
- TAF10 (TATA-box binding protein associated factor 10): involved in, IEA

GO term: SAGA complex assembly
The aggregation, arrangement and bonding together of a set of components to form a SAGA complex, a SAGA-type histone acetyltransferase complex that contains Spt8 (in budding yeast) or a homolog thereof.
Identifier: GO:0036285
Synonyms: SAGA complex formation
Parent terms: is a protein-containing complex assembly
